Relations of Saccharomyces cerevisiae SRP54 in curated interaction databases, through Pathway Commons

SRP54 interacts with CDC27 (BioGRID) [PMID 21765803]; DAD1 (BioGRID) [PMID 21765803]; DSN1 (BioGRID) [PMID 21107429]; ENO1 (BioGRID) [PMID 21765803]; ENO2 (BioGRID) [PMID 21765803]; GLO1 (BioGRID) [PMID 21765803]; MSH5 (BioGRID) [PMID 21765803]; MSL1 (BioGRID) [PMID 21765803]; PGS1 (BioGRID) [PMID 21765803]; REC8 (BioGRID) [PMID 21765803]; RPL28 (BioGRID) [PMID 21765803]; RPL29 (BioGRID) [PMID 21765803]; RPL3 (BioGRID) [PMID 21765803]; SGO1 (BioGRID) [PMID 21765803]; SPC25 (BioGRID) [PMID 21765803]; SRP14 (IntAct/BioGRID) [PMID 14681587, 16429126, 16554755, 22940862]; SRP68 (IntAct/BioGRID) [PMID 11805826, 14681587, 16429126, 16554755]; SRP72 (IntAct/BioGRID) [PMID 10921896, 11069106, 11805826, 14681587, 16429126, 16554755]; SSA2 (IntAct) [PMID 16429126, 19536198]; TDP1 (BioGRID) [PMID 21765803]; TTI1 (BioGRID) [PMID 21765803]; UTP18 (BioGRID) [PMID 21765803]; YKT6 (BioGRID) [PMID 21765803]; ZPR1 (BioGRID) [PMID 21765803].
SRP54 is in a complex with SRP14 (IntAct) [PMID 1655273, 14681455, 15718142, 15837181]; SRP68 (IntAct) [PMID 1655273, 14681455, 15718142, 15837181]; SRP72 (IntAct) [PMID 1655273, 14681455, 15718142, 15837181].